Organism: Caenorhabditis elegans
Source: WormEnrichr library Phenotypes WormBase 2018
Set type: genes associated with a phenotype

Genes (442):
fahd-1, ost-1, pis-1, ptr-6, unc-47, F27C1.2, glp-4, evl-14, C27A2.12, ptr-2, hars-1, vps-35, dpy-8, wrt-7, spg-7, mrpl-10, flr-4, sma-18, pssy-1, kin-20, let-754, mdt-8, pbo-1, bus-4, pfd-1,
eif-1.A, F23H11.2, ndub-3, F54B11.11, leo-1, grd-13, C33D12.17, F11A10.5, sma-8, bli-2, sma-9, lpl-1, nhr-25, clpp-1, rpb-6, R144.11, oaz-1, pdi-3, sacm-1L, F30A10.9, nkb-1, skn-1, sma-13, ptr-5, lsy-12,
unc-10, tlf-1, wrt-2, prp-40, ekl-7, let-607, cdc-48.1, cha-1, CE7X_3.1, enol-1, T02H6.11, riok-1, apl-1, fld-1, hasp-2, exc-12, ifb-2, unc-57, gfi-2, fat-5, tomm-40, cpsf-1, B0432.9, nhr-61, nol-56,
ric-4, act-1, wrt-10, swsn-1, ifd-1, dld-1, vhp-1, hpl-2, qua-1, ribo-1, capg-1, unc-13, nipi-3, hst-2, srd-16, Y87G2A.1, T01H3.2, fbxb-41, dis-3, rps-20, grd-1, T12C9.7, mlst-8, vps-24, abts-1,
cdk-2, rpb-8, sma-15, unc-64, che-7, exos-4.1, eff-1, lin-26, ptr-4, trpp-3, hmg-1.2, grd-10, mrpl-50, unc-11, Y52B11A.10, ptc-3, clec-171, C14B9.2, C06E4.6, mrps-30, col-183, unc-74, elo-2, orc-2, grd-2,
fbxc-50, rpl-39, unc-46, csnk-1, F10C1.8, srd-42, ceh-31, tat-4, bckd-1A, lin-14, C50F4.4, hrpf-2, rig-6, eif-2Bepsilon, grd-8, sec-10, unc-41, ptr-12, nst-1, utx-1, drag-1, unc-90, bus-16, cubn-1, sams-5,
adt-2, nosr-1, abtm-1, syx-5, ccr-4, mop-25.2, tpst-1, eat-3, ogdh-1, eif-2Bgamma, pdha-1, unc-100, nduf-7, mdt-19, rnh-1.0, rpm-1, pqn-96, unc-54, ptr-3, Y23H5A.8, wrt-3, F39G3.5, gtnt-12, unc-32, ncbp-1,
Y49E10.4, trul-1, daf-4, glf-1, unc-105, rpl-37.2, bicd-1, pfk-1.2, sma-12, drp-1, alg-1, let-522, ben-1, wrt-5, dpy-22, gpd-1, grd-14, fat-6, tmem-39, letm-1, grd-3, emb-35, lam-3, mdt-22, lin-31,
lrp-1, kin-29, ptr-8, sma-6, CE7X_3.2, fah-1, ddx-46, bus-18, ptr-14, unc-44, C03A7.2, sma-16, vps-18, gpd-4, prx-2, gmap-1, wbp-4, rpl-15, sqv-6, rfip-2, anmt-2, erfa-3, sma-10, larp-1, C10A4.7,
ell-1, acn-1, sec-8, grd-5, unc-58, hmg-3, sqv-2, flr-1, dpy-6, ptr-11, rpl-36A, grd-4, Y69A2AR.32, rga-8, tmem-131, che-2, sma-1, let-4, sma-3, nhr-40, elpc-2, vha-11, eif-2Bbeta, ssp-10, exoc-8,
ztf-3, tin-10, wrt-1, F44E5.1, sma-5, egl-30, sma-17, grd-9, glit-1, dpy-18, nhr-67, zyg-12, fat-7, nduf-11, unc-40, ptr-21, pccb-1, unc-17, ifg-1, unc-43, ZC247.1, unc-14, hse-5, mxl-1, nhr-23,
sma-20, Y53C10A.15, mdt-15, tfg-1, dohh-1, T26A8.4, T24H7.8, cox-5B, wrn-1, ptr-22, C13A2.8, nas-7, smd-1, clec-178, prdx-2, dpy-14, cdt-2, myrf-1, arx-3, mec-7, ntl-2.1, W05F2.4, cars-2, C32E12.4, ndab-2,
vha-3, lsm-1, rpl-23A.1, epc-1, usp-50, let-2, sma-19, hog-1, sbp-1, stn-1, sod-2, cacn-1, elt-2, din-1, cyp-13A4, patr-1, trpp-8, srpa-68, vps-11, cogc-3, dpm-3, unc-26, clsp-1, Y43F4A.4, hsf-2,
tlk-1, npr-22, rnt-1, lsm-3, eif-2gamma, unc-22, unc-73, syd-9, ptr-13, unc-42, ZK809.8, act-3, rab-10, sma-4, ptr-16, skr-17, unc-49, fat-2, dbl-1, bli-5, snt-1, grd-12, kin-14, ifd-2, ins-11,
oig-3, cyp-42A1, raga-1, cyc-2.2, gei-17, nap-1, hsf-1, wrt-6, sma-14, immt-2, par-6, flr-3, bus-17, ptr-20, hlh-6, T20B12.3, mrpl-42, ttc-4, nuo-1, osm-11, lon-2, bus-5, rps-17, fzo-1, sams-1,
pha-4, rict-1, sin-3, lpin-1, lin-41, blmp-1, unc-16, best-24, tax-6, mgl-1, ire-1, egl-36, C44C1.1, rsks-1, eif-2beta, bec-1, che-3, crim-1, kars-1, ifc-2, mab-7, unc-69, sma-2, ZK262.8, tin-9.1,
lin-12, pqn-20, unc-25, cct-2, unc-68, Y111B2A.12, fbxb-13, ptr-1, pals-26, unc-89, pdi-6, unc-30, gtnt-39, grd-7, hcp-3, hst-6, pnk-4, mca-2, imp-2, inx-19, K09E4.1, F02D8.1, rpl-30, clec-1, C50F4.12,
sgk-1, rpl-22, frh-1, Y71F9AM.8, cls-1, ceh-13, pry-1, math-33, fath-1, rotr-1, wrt-4, nac-2, tin-9.2, ifp-1, eelo-2, hpo-12, exos-1

Gene set: small WBPhenotype:0000229
